# Hepatitis B

Organism: Homo sapiens
Source: Harmonizome dataset GWAS Catalog SNP-Phenotype Associations
Set type: phenotype
Association: gene-phenotype associations by manual GWAS curation
Measurement: genetic association by data aggregation from genome-wide association and other genetic association studies

A viral infectious disease that results_in inflammation located_in liver, has_material_basis_in Hepatitis B virus, which is transmitted_by sexual contact, transmitted_by blood transfusions, and transmitted_by fomites like needles or syringes. The infection has_symptom fever, has_symptom fatigue, has_symptom loss of appetite, has_symptom nausea, has_symptom vomiting, has_symptom abdominal pain, has_symptom clay-colored bowel movements, has_symptom joint pain, and has_symptom jaundice. (Human Disease Ontology, DOID_2043)

Genes (5):
- HLA-DPA1 (major histocompatibility complex, class II, DP alpha 1)
- HLA-DPB1 (major histocompatibility complex, class II, DP beta 1)
- HLA-DQB2 (major histocompatibility complex, class II, DQ beta 2)
- UBE2L3 (ubiquitin conjugating enzyme E2 L3)
- GRIN2A (glutamate ionotropic receptor NMDA type subunit 2A)

Link: https://www.ebi.ac.uk/gwas/search?query=Hepatitis B
